GAD Gene-Disease Associations
Organism: Homo sapiens
Source: Harmonizome
Gene-disease associations curated from genetic association studies

## obesity; blood pressure, arterial
disease cluster belonging to disease group metabolic (Genetic Association Database)
Genes: NPY2R, PRLHR

## hereditary hemochromatosis.
Genes: HFE

## beta thalassemia; beta-thalassemia; cardiomyopathies; iron overload
disease cluster belonging to disease group cardiovascular (Genetic Association Database)
Genes: GSTM1, GSTT1

## factor v levels
disease cluster belonging to disease group hematological (Genetic Association Database)
Genes: F5

## fetal loss ; thrombophilia
disease cluster belonging to disease group reproduction (Genetic Association Database)
Genes: F2, F5, MTHFR, SERPINE1

## coronary disease; diabetes mellitus, type 2; obesity; overweight
disease cluster belonging to disease group cardiovascular (Genetic Association Database)
Genes: ENPP1

## medullary sponge kidney disease
disease cluster belonging to disease group renal (Genetic Association Database)
Genes: RET

## coronary disease; mucocutaneous lymph node syndrome
disease cluster belonging to disease group cardiovascular (Genetic Association Database)
Genes: TIMP4

## rheumatic fever; rheumatic heart disease; streptococcal infections
disease cluster belonging to disease group infection (Genetic Association Database)
Genes: FCN2

## abnormalities, multiple; ectodermal dysplasia; heart defects, congenital; mental retardation; syndrome
disease cluster belonging to disease group developmental (Genetic Association Database)
Genes: MAP2K1, MAP2K2

## cholesterol, ldl; blood pressure, arterial; nitric oxide production; salt sensitivity
disease cluster belonging to disease group metabolic (Genetic Association Database)
Genes: NOS3

## arthritis, rheumatoid; autoimmune diseases; disease susceptibility; lupus erythematosus, systemic; rheumatoid arthritis; systemic lupus erythematosus
disease cluster belonging to disease group immune (Genetic Association Database)
Genes: HAVCR1

## hypertension, renal; hypertrophy, left ventricular; retinal diseases
disease cluster belonging to disease group cardiovascular (Genetic Association Database)
Genes: ACE, AGT, AGTR1, CYP11B2

## chronic renal failure; glomerulonephritis, iga; iga glomerulonephritides; kidney failure, chronic; proteinuria
disease cluster belonging to disease group unknown (Genetic Association Database)
Genes: ACE

## esophageal neoplasms; hyperhomocysteinemia; neoplasms; oesophageal neoplasm; stomach neoplasms
disease cluster belonging to disease group cancer (Genetic Association Database)
Genes: MTHFR

## lymphoma, b-cell, marginal zone
Genes: NOTCH2

## helicobacter infections; stomach diseases
disease cluster belonging to disease group infection (Genetic Association Database)
Genes: IL1B, IL1RN

## glucosephosphate dehydrogenase deficiency; malaria, vivax
disease cluster belonging to disease group metabolic (Genetic Association Database)
Genes: G6PD

## butyrylcholinesterase activity
disease cluster belonging to disease group normalvariation (Genetic Association Database)
Genes: BCHE

## liver failure
Genes: IL10, TGFB1, TNF

## arthritis; felty's syndrome; large granular lymphocyte syndrome
disease cluster belonging to disease group immune (Genetic Association Database)
Genes: IL12B

## cytokine synthesis
disease cluster belonging to disease group immune (Genetic Association Database)
Genes: IL33R

## fibromyalgia; pain
disease cluster belonging to disease group unknown (Genetic Association Database)
Genes: COMT, OPRM1

## chlamydia infections; fallopian tube diseases; infertility, female
disease cluster belonging to disease group infection (Genetic Association Database)
Genes: IL1B, IL1RN, MICA

## dilatation, pathologic; mucocutaneous lymph node syndrome
disease cluster belonging to disease group unknown (Genetic Association Database)
Genes: ACE

## non-syndromic x-linked mental retardation
disease cluster belonging to disease group other (Genetic Association Database)
Genes: FGD1

## congenital bilateral absence of the vas deferens
disease cluster belonging to disease group developmental (Genetic Association Database)
Genes: CFTR

## coronary disease; coronary heart disease; hyperlipidemias
disease cluster belonging to disease group cardiovascular (Genetic Association Database)
Genes: ABCA1, APOE, CETP, LIPC, LPL, PON1

## acute mountain sickness
disease cluster belonging to disease group other (Genetic Association Database)
Genes: HSPA1A, HSPA1B

## muscle testing; birth weight
disease cluster belonging to disease group normalvariation (Genetic Association Database)
Genes: IGF2

